Set: Anal cancer
Species: Homo sapiens
Database: Enrichr library Rare Diseases GeneRIF Gene Lists
Set type: genes associated with a disease
Resource: https://www.ncbi.nlm.nih.gov/gene/about-generif

Genes (281):
HDAC4, ERCC2, TP53, XRCC2, ADAMTS13, CXCL12, SOX4, PTTG1, MAPK7, SMAD4, CYP2D6, MACC1, TEAD4, VEGFC, TPX2, LIN28B, FANCI, TMEM45B, EDN1, PDCD1, TYMS, SMARCA4, CLCN3, GC, CDK10,
MIR200A, USP12, MRPL58, ETV5, LATS1, MIR489, CISD2, ORM2, MIF, RAD51B, STING1, SMAD7, ADAMTS5, KLK3, ORM1, VEGFA, TICAM1, ADH1A, FBXW7, H19, AHSG, ADH1B, KRT17, AFP, MIR592,
PTEN, PAX3, MIR582, MIR544A, RAD51, NRAS, RET, EIF3E, SMURF1, IGSF9B, MET, MARK4, ZIC3, SHH, PPP1CA, VTCN1, SALL1, MIR15B, MAP1LC3A, PTMA, PLAU, VWF, CDKN2A, CXCR3, STYK1,
NUDT1, SERPINB3, DOCK8, THPO, EGLN1, MIR375, CCND1, MIR100, CTAG1B, ETV4, NGFR, MIR154, CYP2E1, MIR224, EBI3, MKI67, ALK, LEP, RASSF6, CXADR, HOXB8, MEG3, USP1, CDK13, TNF,
XRCC1, RPS15A, MCM2, PIK3CB, MIR543, ERBB4, SMC1A, MSH2, FAT4, PTK2, CHKA, MIR186, ADIPOQ, SULF2, TGFB1, NSD2, CD274, LIMS1, CRP, ERCC1, CHI3L1, CXCR4, RRM1, TLR2, STAT3,
CST3, MIR152, DLG3, PLK3, CDKN1A, PGR, PTPN12, ESR1, F7, MLH1, TIAM1, SYK, GSTT1, GSTP1, TXNDC17, HHAT, MAPK9, ADH7, TYMP, DMBT1, MIR658, WWTR1, MIR205, MIR138-1, ZNF331,
CDX2, PIK3R3, EGFR, BIRC5, PIK3CA, DHRS9, SFRP2, HIF1A, NETO2, MAGEA1, FOXF1, FAS, ADAM10, ATR, BMPR2, MUC1, C1QBP, EMP3, MIR203A, CEACAM5, MIRLET7A2, LIN28A, ALPQTL4, BAZ2A, AHCY,
ERBB2, BRAF, IL22, CCNL2, NRG1, HP, MRC1, SOX9, FLT4, APC, MIR370, IGFBP3, UGT1A1, PDCD4, IGF1, PML, STAB1, MIR27A, PLAUR, CDKN2B, CAV2, MMP1, ESM1, KIT, CYP1A1,
AZGP1, MAP2K4, MIR421, SERPINA3, MIR22, GATA3, WFDC2, MIR211, TAFAZZIN, GNAQ, IGF1R, S100A9, FBXO11, IRS1, PAK6, TWIST2, HSPA5, NAT2, ADAM17, MTDH, FGB, MDM2, SMC1B, CD44, PROM1,
MIR141, ITGB3, RASSF8, BNIP3, CASP8, MIR19B1, ANXA13, WDR48, IL6, CEACAM1, AKT1, ADAM8, SERPINE1, CDKN2B-AS1, MAP1LC3B, DLAT, MIR196A2, PHB1, XRCC3, HBP1, SOX11, FGF2, MMP2, MIR31, KRAS,
ITGA5, TWIST1, WNT3A, TERT, JAK2, ALB, PARD3, MED12, HOTAIR, NES, PTGS2, MAPKAP1, NOD2, ETV1, RECQL4, FOXP3, MIRLET7A3, MMP11, CA7, MIR451A, S100A8, FLT1, MIRLET7A1, KLK11, CXCL8,
PARK7, CAV1, GRPR, GRK3, SRF, ALDH2
